Organism: Mus musculus
Source: CellMarker 2.0
Tissue: Retina
Condition: normal

Marker genes (1):
- Itgax (integrin alpha X): experiment (PMID 20435601)

Cell type: Dendritic cell, Retina
Cell Ontology: CL:0000451
Papers: Conditions of retinal glial and inflammatory cell activation after irradiation in a GFP-chimeric mouse model. Investigative ophthalmology & visual science 2010 (PMID 20435601)
